GO term: L-selenocysteine biosynthetic process
Species: Dictyostelium discoideum
Database: Gene Ontology annotations
Description: The chemical reactions and pathways resulting in the formation of L-selenocysteine, an essential component of glutathione peroxidase and some other proteins.
Identifier: GO:0016260
Synonyms: selenocysteine anabolism; selenocysteine biosynthesis; selenocysteine formation; selenocysteine synthesis
Parent terms: is a amino acid biosynthetic process; is a modified amino acid biosynthetic process; is a proteinogenic amino acid biosynthetic process
Aspect: biological process
Evidence codes: IBA biological aspect of ancestor

Genes annotated directly (1):
- selD (selenide water dikinase): involved in, IBA
